Organism: Sus scrofa
Source: Gene Ontology annotations
Aspect: biological process
Evidence codes: IBA biological aspect of ancestor; IEA electronic annotation

Genes annotated directly (1):
- CACNG2 (calcium voltage-gated channel auxiliary subunit gamma 2): involved in, IBA; IEA

Genes annotated directly: involved in, IBA (5):
- CACNG3 (calcium voltage-gated channel auxiliary subunit gamma 3)
- CACNG5 (calcium voltage-gated channel auxiliary subunit gamma 5)
- CACNG8 (calcium voltage-gated channel auxiliary subunit gamma 8)
- CACNG4 (calcium voltage-gated channel auxiliary subunit gamma 4)
- CACNG7 (calcium voltage-gated channel auxiliary subunit gamma 7)

GO term: postsynaptic neurotransmitter receptor diffusion trapping
The process by which diffusing neurotransmitter receptor becomes trapped at the postsynaptic specialization membrane. This is typically due to interaction with components of the post-synaptic specialization.
Identifier: GO:0098970
Parent terms: is a receptor localization to synapse; is a regulation of postsynaptic membrane neurotransmitter receptor levels; is a neurotransmitter receptor diffusion trapping
